Organism: Macaca mulatta
Source: Gene Ontology annotations
Aspect: molecular function
Evidence codes: IBA biological aspect of ancestor; IEA electronic annotation

Genes annotated directly (1):
- HIF1AN (hypoxia inducible factor 1 subunit alpha inhibitor): enables, IEA; IBA

GO term: [protein]-asparagine 3-dioxygenase activity
Catalysis of the reaction: peptidyl L-asparagine + 2-oxoglutarate + O2 = peptidyl 3-hydroxy-L-asparagine + succinate + CO2.
Identifier: GO:0036140
Synonyms: peptidyl-asparagine 3-dioxygenase activity
Parent terms: is a 2-oxoglutarate-dependent dioxygenase activity; is a catalytic activity, acting on a protein
